Organism: Mus musculus
Source: Enrichr library MGI Mammalian Phenotype 2017
Set type: genes associated with a phenotype

Genes (72):
- a (nonagouti)
- Actn4 (actinin alpha 4)
- Agt (angiotensinogen)
- Alms1 (ALMS1, centrosome and basal body associated)
- Aprt (adenine phosphoribosyl transferase)
- Aqp2 (aquaporin 2)
- Arhgdia (Rho GDP dissociation inhibitor alpha)
- Arl3 (ADP-ribosylation factor-like 3)
- Bcl2 (B cell leukemia/lymphoma 2)
- Bcl2l11 (BCL2 like 11)
- Bdkrb2 (bradykinin receptor, beta 2)
- Col4a4 (collagen, type IV, alpha 4)
- Col4a5 (collagen, type IV, alpha 5)
- Crb3 (crumbs family member 3)
- Crim1 (cysteine rich transmembrane BMP regulator 1)
- Cyp24a1 (cytochrome P450, family 24, subfamily a, polypeptide 1)
- Dchs1 (dachsous cadherin related 1)
- Dcn (decorin)
- Ercc1 (excision repair cross-complementing rodent repair deficiency, complementation group 1)
- Fah (fumarylacetoacetate hydrolase)
- Fam20a (FAM20A, golgi associated secretory pathway pseudokinase)
- G6pc1 (glucose-6-phosphatase catalytic subunit 1)
- Glis2 (GLIS family zinc finger 2)
- Glis3 (GLIS family zinc finger 3)
- Gne (glucosamine (UDP-N-acetyl)-2-epimerase/N-acetylmannosamine kinase)
- Gpc3 (glypican 3)
- Hells (helicase, lymphoid specific)
- Hspa5 (heat shock protein family A (Hsp70) member 5)
- Invs (inversin)
- Lama5 (laminin, alpha 5)
- Lgr4 (leucine-rich repeat-containing G protein-coupled receptor 4)
- Limk2 (LIM domain kinase 2)
- Lin7c (lin-7 homolog C, crumbs cell polarity complex component)
- Lrrk2 (leucine-rich repeat kinase 2)
- Ltbp1 (latent transforming growth factor beta binding protein 1)
- Lzts2 (leucine zipper, putative tumor suppressor 2)
- Maf (MAF bZIP transcription factor)
- Mtss1 (MTSS I-BAR domain containing 1)
- Nfat5 (nuclear factor of activated T cells 5)
- Nfia (nuclear factor I/A)
- Nos3 (nitric oxide synthase 3, endothelial cell)
- Nphp3 (nephronophthisis 3 (adolescent))
- Nphs1 (nephrosis 1, nephrin)
- Nphs2 (nephrosis 2, podocin)
- Pcsk2 (proprotein convertase subtilisin/kexin type 2)
- Pkhd1 (polycystic kidney and hepatic disease 1)
- Prickle1 (prickle planar cell polarity protein 1)
- Pkd1 (polycystin 1, transient receptor potential channel interacting)
- Pkd2 (polycystin 2, transient receptor potential cation channel)
- Ptgs2 (prostaglandin-endoperoxide synthase 2)
- REN
- Rrm2b (ribonucleotide reductase M2 B (TP53 inducible))
- Sall1 (spalt like transcription factor 1)
- Sdc4 (syndecan 4)
- Sdccag8 (serologically defined colon cancer antigen 8)
- Spp1 (secreted phosphoprotein 1)
- Slc2a9 (solute carrier family 2 (facilitated glucose transporter), member 9)
- Slc3a1 (solute carrier family 3, member 1)
- Slc4a4 (solute carrier family 4 (anion exchanger), member 4)
- Slc7a9 (solute carrier family 7 (cationic amino acid transporter, y+ system), member 9)
- Xdh (xanthine dehydrogenase)
- Tfcp2l1 (transcription factor CP2-like 1)
- Tgfb2 (transforming growth factor, beta 2)
- Tlr4 (toll-like receptor 4)
- Tns2 (tensin 2)
- Trpv5 (transient receptor potential cation channel, subfamily V, member 5)
- Ttc8 (tetratricopeptide repeat domain 8)
- Uox (urate oxidase)
- Wnt9b (WNT family member 9B)
- Wt1 (WT1 transcription factor)
- Wwtr1 (WW domain containing transcription regulator 1)
- Xylt2 (xylosyltransferase II)

Set: MP:0002705 dilated renal tubules
